Organism: Gallus gallus
Source: Gene Ontology annotations
Aspect: molecular function
Evidence codes: IBA biological aspect of ancestor; IEA electronic annotation

Genes annotated directly (1):
- NAT10 (N-acetyltransferase 10): enables, IBA; IEA

GO term: mRNA cytidine N-acetyltransferase activity
Catalysis of the reaction: a cytidine in mRNA + acetyl-CoA + ATP + H2O = ADP + an N(4)-acetylcytidine in mRNA + CoA + H+ + phosphate.
Identifier: GO:0106162
Parent terms: is a N-acetyltransferase activity; is a catalytic activity, acting on a nucleic acid
